GO term: histone H3K14ac reader activity
Species: Bos taurus
Database: Gene Ontology annotations
Description: A histone reader that recognizes a histone H3 acetylated at lysine 14.
Identifier: GO:0140015
Parent terms: is a histone H3 reader activity
Aspect: molecular function
Evidence codes: IEA electronic annotation

Genes annotated directly (2):
- ZMYND8 (zinc finger MYND-type containing 8): enables, IEA
- BRD7 (bromodomain containing 7): enables, IEA
